Organism: Mus musculus
Source: RegNetwork

Targets (367):
Opa1, Jarid2, Ank3, Tceanc2, Rc3h2, Trim33, Def6, Mbnl3, Rcan2, Sike1, Scn1a, Rela, Gmfb, Rer1, Nrf1, Prrx1, Axin2, M6pr, Rps6kl1, Shroom3, Ces1a, Vps13c, Ctcfl, Surf4, Uspl1,
Rcc2, Zfp36l2, Dach1, Map3k1, Pcf11, Hook3, Luc7l, Unc45b, Fli1, Sec24a, Srsf3, Irak1, Ormdl2, Nde1, Gdf11, Gramd4, Rnf40, Cpe, Hp1bp3, Ugt1a5, Coq10b, Dlc1, Cdk9, Ugt1a6b, Hnrnpa2b1,
Ugt1a7c, Calu, Lpl, Egln3, Slc44a1, Klhl41, Patj, Tmem74b, Dcst1, Lsm11, Cenpf, Rnf24, Sertad1, Tmem121, Axl, Eda, Mycbp2, Plekhf2, Pdik1l, Ugt1a9, Ugt1a2, Extl2, Sp110, Scn2a, Tnrc6a,
Fbxl20, Pcdh8, AY761184, Siah2, Zfp148, Rnf103, Prpf38b, Adamts19, Fam241a, Dbn1, Uqcr10, Adrb3, Armcx2, Zkscan8, Dock8, Lrrc58, Gabarap, Sh3bp5l, Srrm1, Trim37, Ntpcr, Ugcg, Amigo2, Zfp644, Zfp385b,
Ltb4r2, Thrap3, Tex26, Fkbp8, Lhx2, Pcdh17, Adipoq, Plekha1, Col6a4, Robo1, Pcmtd1, Opn5, Tmed4, Rexo1, Cbx1, Gpr173, Usp47, Tmem167b, Kctd2, Lats1, Hdac9, Kdm3b, Ahcy, Tmem163, Zfhx4,
Gse1, Ugt1a10, Furin, Dixdc1, Hspa4l, Sox2, Syncrip, Rps6kc1, Ptpn20, Zc3h12d, Srsf11, Rgs10, Ceacam14, Jagn1, Marcks, Kcnb2, Lrrc3, Gjd2, Agtpbp1, Btg3, Retreg3, Gucy1b1, Hmgn2, Gldc, Kidins220,
Akap14, Prpf4b, Anks1b, Chd8, Kctd11, Vps8, E330018D03Rik, Uba7, Celf1, Secisbp2l, Rpa2, Mlec, Spint1, Arap2, Ypel2, Eps15, Fbxo38, R3hdm2, Mapk1ip1l, Magi1, Slc1a4, Spag9, Son, Sp4, Nat8l,
Tpgs2, Fbxl3, Pip4k2b, Stap1, Csmd1, Eif4g2, 2310057M21Rik, Baz2a, Foxk1, Cnbp, Nxph2, Tspan3, Plcb1, Foxo1, Tln2, Sema5b, Arid2, Hibadh, Braf, Hmox2, Hoxa3, Mef2c, Araf, Pfn2, Uty,
Orc5, Senp7, Cyld, Pign, Gadd45a, Fbln7, Stk38l, Gpc4, Zbtb34, Ptbp2, Cda, Celf2, Ugt1a1, Nav1, Kdm2a, Apba1, Wbp11, Cbfb, Cd2ap, Nf2, Zfhx3, Tor1aip1, Zbtb33, Ccnc, Cmpk1,
Syt4, Atp5mc2, Rbm4, Tgs1, Rsf1, Smc6, Cd79b, Slc4a7, 4930503E14Rik, Acvr1b, Tmprss11e, Itgae, Xpo1, Ube2l3, Dicer1, Snx25, Ptprt, Csnk1a1, Phlpp2, Il13ra1, Tardbp, Mycn, Tgfbr3, Btf3l4, Gm11992,
Acbd3, Coa3, Trafd1, Yipf2, Trip4, Hdac2, Elavl4, Vldlr, Sptbn1, Scnn1g, Neurog1, Rab9b, Epn1, Mapre1, Cep68, Gm7334, Syne1, Efcab5, Ace, Satl1, Matr3, Sybu, Fgfrl1, Msl2, Qrfprl,
Lin52, Strip2, Lpp, Zkscan4, Mgat4a, Trim25, Camk2g, Memo1, Crat, A530013C23Rik, Ube2j1, Pld6, Pdap1, Fam53a, Clvs2, Set, Mospd2, Rfx3, Lce3a, Rimbp3, Col9a1, Pdia6, Lratd1, Necab1, Hsph1,
Atl1, Tanc1, Tmem33, Eva1a, Gpr37, Fam120c, Cdk16, Nudt11, Dner, Slc23a2, Mbnl2, Pten, Kremen1, Col4a5, Tiam2, Vcp, D5Ertd579e, Insr, Flot1, Hmbox1, Synpo, Scai, Mll2, Pitpnc1, Asgr1,
Cntn1, Ubfd1, BC004004, Lamp2, Tmem154, Mtx1, Atad2b, Cbx4, BC017647, Rlim, Pbx1, Rasip1, Ugt1a6a, Uso1, Msl3, Abcc5, Dab1, Nav3, Phaf1, Hoxaas3, Fjx1, Endod1, Cxcl12, Mindy1, AI597479,
Col8a1, Neurod1, Smad7, Lmbr1l, Ubap2l, Net1, Btbd1, Ppp4r3a, Dimt1, Apbb1, Crispld2, Frk, Rpgrip1l, Racgap1, Il1f10, Cdc25a, Dnd1

Regulator: mmu-miR-290-5p
